microRNA set: RAP2C
Species: Homo sapiens
Database: miEAA, NPInter precursor

microRNAs (3):
- hsa-mir-216b
- hsa-mir-411
- hsa-mir-6807
